# rod bipolar cell terminal bouton

Organism: Rattus norvegicus
Source: Gene Ontology annotations
Aspect: cellular component
Evidence codes: IDA direct assay

A specialized region of the axon terminus portion of a rod bipolar axon. A rod bipolar cell is a neuron found in the retina and having connections with rod photoreceptor cells and neurons in the inner plexiform layer.

Genes annotated directly (1):
- Rapgef3 (Rap guanine nucleotide exchange factor 3): located in, IDA PMID:19883736

Identifier: GO:1990795
Parent terms: is a terminal bouton
